PMC9225015-elife-72879-supp5.tsv--DUB HUGO ZUP1
Homo sapiens, Enrichr library Rummagene transcription factors

Study: PMC9225015
Set type: gene sets mined from supplementary tables of open-access papers
Resource: https://rummagene.com/

Genes (41):
ATXN3, BAP1, BRCC3, COPS5, COPS6, CYLD, EIF3F, EIF3H, OTUB1, OTUD5, OTUD6B, OTULIN, PAN2, PRPF8, PSMD14, PSMD7, STAMBP, TNFAIP3, UCHL3, UCHL5, USP1, USP10, USP14, USP15, USP19,
USP22, USP28, USP32, USP36, USP38, USP39, USP42, USP47, USP5, USP51, USP53, USP6, USP7, USP8, USP9X, VCPIP1
